Organism: Oryza sativa
Source: Plant Cell Marker DataBase
Tissue: flower

Markers, experimental evidence (1):
- LOC_Os02g07430: PMID 22408076

Cell type: nucellus, flower
Plant Ontology: PO:0020020
